microRNA set: axon cytoplasm
Species: Homo sapiens
Database: miEAA, miRPathDB GO Cellular component mature

microRNAs (5):
hsa-miR-1193 hsa-miR-19b-3p hsa-miR-214-3p hsa-miR-7162-3p hsa-miR-9-5p
